Organism: Mus musculus
Source: miEAA, GO Annotations indirect mature

microRNAs (21):
mmu-miR-5098, mmu-miR-466n-3p, mmu-miR-466a-3p, mmu-miR-466f-3p, mmu-miR-546, mmu-miR-709, mmu-miR-1199-5p, mmu-miR-467g, mmu-miR-363-5p, mmu-miR-1946a, mmu-miR-466e-3p, mmu-miR-511-3p, mmu-miR-1195, mmu-miR-467f, mmu-miR-298-5p, mmu-miR-876-5p, mmu-miR-466d-3p, mmu-miR-297b-3p, mmu-miR-5135, mmu-miR-3089-5p, mmu-miR-669m-3p

microRNA set: nucleoside transmembrane transport (GO:1901642)
